# THP1

Organism: Homo sapiens
Source: Harmonizome dataset CCLE Cell Line Gene Expression Profiles
Set type: cell line
Association: gene-cell line associations by differential expression of gene across cell lines
Measurement: gene expression by microarray

High expression (503):
NFYC, PPIH, C1orf50, PPCS, DYNLT5, TIPE2, WDR49, ZFP69, KDM4A, CITED4, OTX1, ST3GAL3, ZNF691, CAP1, EXO5, MED8, FOXP2, SMAP2, SZT2, SLC22A16, LOC643072, CHI3L1, TCEANC2, CDC20, ZNF684,
TREM2, PPT1, LYST, CARD9, GNPAT, C1orf54, CTSG, MLNR, DMRTA2, POU4F2, NLRX1, P3H1, MS4A6A, TDRD7, SENP6, ZNF230, RNASE2CP, TENT5A, SCMH1, ZNF695, MCEMP1, MS4A7, NAGA, IRF8, CNPY3,
MRPL37, AZU1, CA2, HYAL3, TNN, ZNF619, PLD4, NUDT7, ZMYND12, PARP8, ARPC5, HSD11B1, SERPINI2, COL9A2, CCR2, FCER1G, MEFV, PHF10, SAMHD1, IRF5, BARX1, ZNF669, PRSS36, ELANE, DNAJC5B,
AFG1L, RNASE2, NCKAP1L, DCAF12L2, IL10RB, ZNF670, NUP214, PRPF38A, RLF, P2RY2, ADRB1, LOC100506014, DPP7, KIF17, HK3, TGM4, FRY, PRTN3, ZMPSTE24, PIK3CD-AS1, SLC2A9, CYP46A1, HNRNPU, SHOX2, IL6R,
CXCR2, PARVG, ZNF789, CMYA5, EMB, LOC401463, LRRC3B, IGSF6, LST1, SFT2D1, THSD7A, FUT4, MCMDC2, ITGB2, NLRP3, IL12RB2, CTPS1, RNASEL, NDUFAF3, PHIP, FOXJ3, KIAA0930, SIRPD, PIWIL4, ZNF521,
ANKRD35, NUP133, MICAL1, ERMAP, CX3CR1, KCNN2, SNX3, PIK3CB, CPT2, MFSD2A, MRPL18, CHD1L, DZANK1, ZEB2, PPIE, PTPN7, SIMC1, UTS2, CLEC11A, DEFA4, MS4A14, LOC153684, SPHAR, FAM120B, IPCEF1,
ST7L, PIGB, CFD, CCL23, LAIR1, SCAF11, B3GALNT2, ERICH4, CLTCL1, MS4A4A, GFI1, SRGAP2, TYROBP, RSPO1, ZNF93, SIGLEC16, GLO1, DCAF12, LOC100506585, DHRS9, PPP1R27, SVBP, DOCK8, CPM, LOC100506882,
DHX9, ZNF117, ACTR2, CEBPA, CAT, MEIOB, PLB1, IRAK3, PABPC4, ADGRL3, CD1D, LOC441666, ZNF280D, PLEKHA8P1, ACCS, BMP8B, TRPC2, BHLHE22, ADORA3, LILRA2, NDC1, TLR2, MLC1, SLC44A1, ZNF189,
ZFP2, CKM, TRIM14, WDR91, KTI12, ECHDC1, NCAM2, SLC22A15, RNF166, FBXO15, COL8A2, TASL, GLMN, GPR160, EIF4G3, TNFSF14, LILRB4, FIG4, H2BC1, TBX4, PSMB10, ADGRA2, PGR, ZNF662, SPACA1,
ALX1, SMYD3, MR1, CFAP65, MFSD1, LOC286178, CEP350, PPP1R21, MS4A3, PRKCD, KCNMB1, ANKRD45, MACROH2A1, APOBR, SREK1IP1, NSMAF, PCYOX1L, AGT, CBL, EXOC8, COX7A2, SLC2A5, MTFR2, TFEC, MYO1F,
LDHAL6A, DOCK8-AS1, HAL, ADAMDEC1, FUT7, BAZ1A, IRF2BP2, DCPS, CD300LF, RNASE3, MYBPH, USP4, TBCE, FOXP1-IT1, PABPC1L2B, RNASET2, ZNF438, SEMG1, UQCC2, ZNF701, CACNA2D3, SERPINB10, SLAMF8, TRAV12-1, RPE,
KCNJ5-AS1, RNF175, VIT, GPR63, PGM2, LTC4S, OTULINL, MNDA, PACC1, PMCHL2, CA3, RPAP2, SGIP1, FES, SRF, TPP1, NSF, GTSF1, ZFP69B, PECAM1, C3orf80, PBX3, TEX13B, LINC00112, KATNA1,
ZNF200, VAMP8, CD93, EEF1AKMT1, GTF2B, FAM163A, ATP8B4, MEF2D, CSF1R, AARSD1, C6orf120, LOC151174, DEFB1, NOCT, ZNF273, INTS10, NCSTN, VLDLR, RTCA, ABRA, OR5K1, OMD, LOC100506530, ADPGK, LOC100130992,
IGLV9-49, GALT, QRSL1, FRY-AS1, GGACT, SLC75A1, CYTH4, LOC100506236, EXOSC3, ZFY-AS1, BST1, ZNF700, GNLY, GRB2, PDE3B, PLPPR3, LOC401320, RXFP1, SIGLEC7, TTC7A, THAP1, ZNF124, ZNF441, RNASEH2B, LOC100507330,
LPL, PRPF3, PCDH12, LOC442028, ARL8B, ANO6, NRGN, COP1, GAPT, C1orf162, DCANP1, TSPYL6, VSIG4, TBX18, CNIH4, EPRS1, ZNF169, GIPC3, FAF1, HINFP, INTS4P1, CCR1, ZNF816, ZNF14, ATP6V0B,
TGM5, PTDSS1, DELEC1, SATB2, LOC100128993, IL17RA, NECAB2, FTCDNL1, ITGAX, LINC00477, PRR14L, TEX41, PRAM1, NIM1K, UTF1, RAB3GAP2, SATB1, PHACTR3, LRRC8C, HRH4, CD244, AR, AGXT2, LAMP5, HLX,
TIFAB, A4GNT, SPO11, ZNF225, TCHH, RRN3P2, PNPLA1, F13A1, ZNF439, TRIT1, STAR, GPX7, FBXO28, IRAK1BP1, RET, UBA7, CDC50A, LOC100147773, ARHGAP11A, THBS4, LIN7A, DOK2, FCGRT, ARMH1, KCNAB2,
TTTY14, UTP23, WDFY2, ARSB, ABCC6, SIGLEC11, SLC38A10, RILPL2, SH3BGRL, MCPH1, ACACB, TAAR1, PRR34, NXF3, SDCCAG8, MCOLN2, RBM12B-AS1, HNRNPA3P1, CSF3R, CDK19, PKP4, ANKRD55, PYCR2, APAF1, SESN3,
JMJD4, TAF5L, TRIM59, CDKN2C, RAD54L, STIL, CEACAM4, CRYBB1, AIF1, ZNF692, LOC283194, ERLIN2, FLT3, ZNF180, LRRC71, LOC100132735, SHE, HOXA11, PRSS12, ZNF780A, ANAPC4, HP, ZNF556, PYCARD, TDRD10,
ITGAM, TMEM218, DCAF12L1, OLIG1, MVB12B, AK2, MARCHF7, SLC35A1, ORM1, HDDC2, RFXANK, RIMS3, NUDT16L1, DDX4, POMC, RGS18, TRAPPC11, ARNT, IZUMO2, B3GNT8, HACD4, SETDB2, TEC, STYXL2, LOC284837,
CYSLTR1, MAP10, P2RY8

Low expression (222):
RAP2A, SAMD8, LMBR1L, CDC25B, CCSER2, VARS2, SUN1, MARCHF8, EMD, TRIM26, PAPSS1, TRIM39, SPATS2, SRD5A1, PEX5, MFN1, MRTFB, GOT1, SMARCD1, FLOT1, MRPS26, FXYD7, MPZL1, BPHL, ERGIC1,
OSBPL11, MLF2, PARG, NECAP1, MRPL43, PRKAG1, FUNDC1, LOC100507547, DHX16, POFUT4, NAMPT, ICE1, UBE2D1, HIVEP1, KDM6A, PRB1, TIMM23, NSFL1C, KIF3A, ZC2HC1A, BTRC, ACTR1A, SGPL1, CDS2, VEZT,
TRIM42, RABGAP1, DCTN2, C9orf43, RERE, VPS9D1, ELOVL6, NOTCH4, SEC23A, TMEM134, TULP3, DENND11, TRUB1, TMEM14C, GARRE1, GGN, PICK1, PRR7, SYNE2, C6orf136, SGMS1, RALGPS1, SLC4A3, H2BW2, CACUL1,
WNT2B, WFDC2, NDUFAF5, EPHB4, IGHV3-7, SLC22A13, ACBD5, PEMT, HCG18, GPAM, HOXA-AS3, ARHGAP5, LOC100507634, CASK, OSCP1, PTMS, MRPS18B, PDE1C, PCBP2, RTN4RL2, RUFY2, ZRANB1, DGKI, LRP2BP, NIPA1,
COMTD1, LINC00294, DMBX1, BPIFA2, ARMH3, GLTP, FDX2, ZNF628, TAS2R14, SLK, TPI1, TRIM8, ITPKC, HACD3, RBBP9, NDUFA9, HMGN4, CCKBR, SNTB2, SCRT1, PRSS1, FHIP2A, RNF121, PPP1R11, MRPL51,
MAGEA1, TRAV13-2, ABCF1, STK16, IPMK, PELP1, ZNF827, FBXO21, BCL2L1, CHRNB4, B4GALT4, DSTNP2, SMIM11, PFKM, ANXA7, MOV10L1, C17orf100, KIFBP, SENP3, CCDC186, LCMT1, PLEKHA1, TRMT6, DNMBP, CNOT12,
BRMS1, ARC, PI4K2A, OR2K2, MARCHF5, KLF1, PCDHA2, SPATA42, MAP2K1, ATOH1, CACNG8, MBNL2, CISD1, RIPK1, DPCD, LINC02210, MRNIP, LRRC23, KLF6, KIAA1671, PPP1R13L, EFNA3, ZSWIM8, CPN2, IER3,
RGMB, C10orf88, CAMLG, TRBV7-8, RALA, ERC1, LRSAM1, SNX25, SLC11A2, TUBB2A, PSORS1C1, LOC100506016, CTTN, ODAD4, SMAD1, CHCHD6, IRF2BPL, LCOR, ECE1, STRAP, SLC35F6, ATF1, STX10, SERTAD1, STAM,
SNRNP48, GRID2, TMPRSS4, DDR1, CRYZ, IDH3B, TASP1, FAM182B, LINC00102, ZFHX3, ZNF540, POLR3F, NR2E3, MAGI1-IT1, APBB3, TLE5, POLR3A, CREM, CTXN1, ASMT, MB21D2, CLIP3
